IMP dehydrogenase activity
Candida tropicalis MYA-3404, Gene Ontology annotations

Catalysis of the reaction: inosine 5'-phosphate + NAD+ + H2O = xanthosine 5'-phosphate + NADH + H+.

Identifier: GO:0003938
Parent terms: is a oxidoreductase activity, acting on the CH-OH group of donors, NAD or NADP as acceptor
Aspect: molecular function
Evidence codes: IEA electronic annotation

Genes annotated directly (2):
- CTRG_01784 (inosine-5'-monophosphate dehydrogenase IMD2): enables, IEA
- CTRG_01783 (inosine-5'-monophosphate dehydrogenase IMD2): enables, IEA
